Organism: Mus musculus
Source: UniBind robust binding sites (part 3 of 5)
Method: ChIP-seq peaks with a well-placed motif match, within 1000 bases of a transcription start site; from most of the collection's experiments

Genes with a site, most supported first, continued:
Pcare, Gm49923, E330032C10Rik, Ehd3, Gm49880, Gm31235, Gm26124, Crim1, ENSMUSG00000117648, Prkd3, ENSMUSG00000117415, Slc8a1, Eml4, Ppm1b, Gm50011, Ttc7, 4833418N02Rik, Stpg4, Calm2, Gm28676, Epcam, Gm26612, ENSMUSG00000117351, ENSMUSG00000088591, Gm20939,
Cul2, Bambi, ENSMUSG00000088480, Ccny, Mib1, Rbbp8, Gm50063, Gm49970, ENSMUSG00000117536, Zfp521, Ss18, Gm10269, Rnf125, Mapre2, Zscan30, ENSMUSG00000095437, Tpgs2, AW554918, Celf4, Ammecr1l, Polr2d, Gm26533, Iws1, ENSMUSG00000089529, Nrep,
Gm10549, Gm50392, Epb41l4aos, Gm23639, Gm10548, Reep5, Wnt8a, Kif20a, Gm22200, Gm26109, ENSMUSG00000118380, Paip2, Gm50163, Sting1, ENSMUSG00000091842, ENSMUSG00000100320, Pura, Cd14, Tmco6, Gm38225, Pcdha4b, Pcdha4, Gm19035, Gm38097, Pcdhb1,
Pcdhb11, Pcdhb18, Pcdhga4, Pcdhga10, ENSMUSG00000103081, Rps19-ps13, ENSMUSG00000117745, ENSMUSG00000117926, Stk32a, Kcnn2, ENSMUSG00000118074, Fem1c, Lvrn, Arl14epl, Sema6a, Gm5095, Gm4146, Gykl1, 9330117O12Rik, Gm24183, Gramd2b, Dctn4, Synpo, Camk2a, Ppargc1b,
Pcyox1l, Gm37774, Gm50104, Gm6978, Atp8b1, Nedd4l, Oacyl, ENSMUSG00000097907, Cplx4, Mppe1, Impa2, ENSMUSG00000117891, Mc5r, Rab27b, Dynap, Poli, ENSMUSG00000088689, Gm23119, Acaa2, Rpl17, BC031181, Gm50313, Gm10532, Gm31933, A330094K24Rik,
Rbfa, Txnl4a, Ctdp1, Gm41790, Gm47273, Galr1, Zfp236, ENSMUSG00000118012, Zfp516, 4930592I03Rik, Gm50417, Ptgr3, ENSMUSG00000089410, Gm17266, Fbxo15, ENSMUSG00000118352, Rttn, Mir6359, Tcirg1, Cabp4, Gpr152, Pold4, Kdm2a, Rbm4b, Rbm4,
Peli3, Ctsw, Rela, Sipa1, ENSMUSG00000098462, Malat1, Gm37376, Dpf2, Gm42067, Cdc42ep2, ENSMUSG00000118194, Cdca5, Zfpl1, Snx15, Nrxn2, Esrra, Fkbp2, Macrod1, ENSMUSG00000096774, Rcor2, Gm50232, ENSMUSG00000087830, Mir6992, ENSMUSG00000118261, Uqcc3,
Snora57, 1810009A15Rik, Mir5136, Gm49416, Mta2, ENSMUSG00000114220, Fads2, Saxo4, Tmem138, Cyb561a3, Ms4a19, Ms4a4a, ENSMUSG00000117699, 1110059E24Rik, Abhd17b, C330002G04Rik, Ptar1, Kank1, Dmrt2, 2610016A17Rik, Gm35438, Gm50114, Pum3, Cdc37l1, Ric1,
A930007I19Rik, Mbl2, Dkk1, Asah2, Gm29946, Ifit3b, Pcgf5, Gm47735, Hectd2, ENSMUSG00000087579, Ppp1r3c, ENSMUSG00000080544, Gm8663, Hhex, Gm50141, Noc3l, Hells, Gm16027, Lcor, Arhgap19, Gm46644, Morn4, Zfyve27, ENSMUSG00000117728, BC037704,
Cyp2c23, Scd3, Sec31b, Hif1an, Pax2, Gm20395, 4930414N06Rik, Gm6807, Nolc1, Fbxl15, Slc68a1, Wbp1l, Cyp17a1, Slk, Gm50281, ENSMUSG00000092966, Itprip, Mxi1, Gm10197, ENSMUSG00000117768, 4833407H14Rik, Gm50393, Gm16298, ENSMUSG00000117981, Gm50191,
Habp2, Plekhs1, Trub1, ENSMUSG00000110210, Zfp950, Meig1, Frmd4a, Phyh, Mcm10, Ccdc3, ENSMUSG00000082727, ENSMUSG00000102553, A930004D18Rik, Skida1, 4930426L09Rik, Pip4k2a, 4930447M23Rik, ENSMUSG00000083777, ENSMUSG00000089576, Gpr158, Spopl, Ehmt1, Zmynd19, Gm53031, Nrarp,
Tor4a, Cysrt1, ENSMUSG00000088171, Ccdc183, Gpsm1, Egfl7, Gm20532, Med22, Rpl7a, Gm23969, Cacfd1, Dbhos, ENSMUSG00000076364, Ralgds, ENSMUSG00000078061, Ttf1, Setx, ENSMUSG00000088348, Dync2i2, Dolpp1, Mir3089, Asb6, Tor1b, BC005624, Usp20,
Gpr107, D330023K18Rik, Abl1, Nup214, Ptges2, Fpgs, Cdk9, ENSMUSG00000085397, Garnl3, Zbtb34, C230014O12Rik, Gm38389, Gapvd1, Rabepk, Psmd5, Cutal, ENSMUSG00000085599, Cntrl, Ggta1, Or1l8, Lhx2, Psmb7, ENSMUSG00000082508, Nr6a1, Scai,
Qtman, ENSMUSG00000100135, Gm13481, Kif5c, Rnd3, Stam2, Acvr1, Upp2, ENSMUSG00000081157, Baz2b, ENSMUSG00000086603, Rbms1, Gm13626, Slc4a10, Gm13590, Gm13593, Mir7224, Gm37964, B3galt1, Stk39, Gm49462, ENSMUSG00000116244, Ubr3, ENSMUSG00000087789, Gpr155,
Chn1, ENSMUSG00000099302, Gm28640, Hoxd10, Ttn, Itprid2, Dnajc10, Zswim2, Ctnnd1, Mir130a, Slc43a1, 4930443O20Rik, ENSMUSG00000085135, Or5ak25, Gm20734, ENSMUSG00000080752, Or5aq7, Ddb2, ENSMUSG00000081834, Gm13776, ENSMUSG00000087018, Ext2, Accs, Ttc17, ENSMUSG00000081757,
Prr5l, Ldlrad3, Fjx1, Gm24644, Cd59b, A930018P22Rik, Platr14, Eif3m, Wt1, Pax6os1, Mpped2, Bdnf, Gm45346, Gm13932, Nutm1, ENSMUSG00000077705, Scg5, ENSMUSG00000085222, G630016G05Rik, Eif2ak4, Bub1b, Pak6, Ivd, Rad51, Ino80,
Oip5os1, Nusap1, Oip5, Ltk, Rpap1, Zfp106, Ubr1, Tgm7, Gm23858, Mfap1b, Mfap1a, Golm2, Gm14019, B2m, Terb2, Patl2, Sord, Duoxa2, Duox2, ENSMUSG00000087017, ENSMUSG00000087056, Fam227b, Adra2b, Kcnip3, Zc3h8,
Gm10762, Vinac1, AI847159, ENSMUSG00000074804, Dnaaf9, Gm14048, 4921508D12Rik, Fermt1, ENSMUSG00000083879, 9630028H03Rik, Mkks, Slx4ip, Gm56450, Btbd3, ENSMUSG00000074763, Polr3f, Dzank1, ENSMUSG00000001768, Crnkl1, A930019D19Rik, ENSMUSG00000099304, Thbd, Gm14119, Cst3, Gm28450,
Csnk2a1, Trib3, ENSMUSG00000084935, Kif3b, Commd7, Mapre1, Bpifa5, Gm14215, Eif2s2, Trp53inp2, Acss2os, Epb41l1, Gm14225, ENSMUSG00000074629, Platr27, Tti1, Gm14205, Gm826, Top1, Zhx3, Emilin3, Oser1, Serinc3, 0610039K10Rik, Tomm34,
Kcns1, ENSMUSG00000086179, Ube2c, ENSMUSG00000086453, Zswim1, Pcif1, Cd40, Elmo2, ENSMUSG00000085274, Ncoa3, Gm11464, Sulf2, Gm23201, Gm14291, Ube2v1, Gm11011, 1700007M16Rik, Rtf2, LOC118568483, Bmp7, Rbm38, Gnas, Ctsz, ENSMUSG00000078872, ENSMUSG00000078868,
4930591A17Rik, Lsm14b, Psma7, Ss18l1, Rps21, Mir3091, Rbbp8nl, Ogfr, Tcfl5, Birc7, Helz2, Rtel1, Gm52976, Tpd52l2, Dnajc5, Rgs19, Oprl1, Hnf4g, ENSMUSG00000103881, Pex2, Zc2hc1a, Hey1, Gm37616, Zfp704, Fabp12,
Ralyl, Ca13, Cyp7b1, BC002189, ENSMUSG00000048106, Agtr1b, Gm43675, Gm38324, Nlgn1, Ect2, 1700125G22Rik, Pld1, Sec62, Prkci, Gm43668, ENSMUSG00000098795, ENSMUSG00000105222, Dcun1d1, Gm12531, Abhd18, 6430590A07Rik, Platr4, Gm38047, Gm31415, Pcdh18,
Naa15, Rab33b, 5031434O11Rik, Gm20402, Gm43472, Gm8109, Postn, ENSMUSG00000064904, Gm43548, Gm43376, ENSMUSG00000105389, Serp1, Eif2a, Selenot, Gm9696, Sucnr1, ENSMUSG00000104489, Mir8120, Gm42568, Schip1, Ift80, Smc4, Gm37558, Kpna4, ENSMUSG00000090941,
Gm20754, Serpini1, Pdcd10, Platr10, Rapgef2, Fnip2, Ppid, Etfdh, 4930579G24Rik, Asic5, Plrg1, ENSMUSG00000085625, Fhip1a, Prss48, Sh3d19, Gm23025, Gm23850, Cd1d1, Gm37855, Lrrc71, Mef2d, Rhbg, Tmem79, Lmna, Ubqln4,
Hcn3, Clk2, Cks1b, Shc1, Adar, Hax1, Gm19710, Gm53012, Gm16540, Ilf2, S100a16, S100a6, ENSMUSG00000077085, Gm43735, Smcp, Lce1l, Lce3c, Tchhl1, Gm37001, Them4, Oaz3, Riiad1, ENSMUSG00000087660, Vps72, Gabpb2,
Cdc42se1, Mllt11, Gm128, Gm37500, Gm5070, Golph3l, Gm42671, BC028528, Ca14, ENSMUSG00000106640, H2bc21, H2ac20, Gm42743, Gm20628, H2bc18, Fcgr1, ENSMUSG00000097299, ENSMUSG00000097539, ENSMUSG00000095513, Txnip, Acp6, Notch2, Adam30, Hmgcs2, ENSMUSG00000083546,
Gm42939, Gm43244, Gm43241, Nras, Magi3, Gm43696, Lrig2, ENSMUSG00000105659, Gm43331, AI504432, ENSMUSG00000098108, Lamtor5, Gm5279, Alx3, ENSMUSG00000106426, Gnai3, Clcc1, Ntng1, ENSMUSG00000105729, Slc35a3, Frrs1, Gm43300, Ptbp2, Alg14, Gm42928,
Abcd3, ENSMUSG00000057359, Mir760, ENSMUSG00000105057, Gm42836, Fnbp1l, Gm43744, Prss12, Snora24, Ndst3, Gm43006, Mir367, Mir302d, Mir302c, Mir302a, Mir302b, Ap1ar, Gm43653, Gm43652, D030025E07Rik, 6330410L21Rik, Gar1, Gm42663, Gm43211, Gm43522,
Gm37228, ENSMUSG00000097031, Slc39a8, Gm43429, Ppp3ca, ENSMUSG00000065906, Gm42610, Gm25080, Mttp, Gm6214, Bmpr1b, Kyat3, Usp33, Zzz3, ENSMUSG00000090163, Msh4, Acadm, Negr1, ENSMUSG00000085084, Gm22781, Fam110b, Gm11798, Sdcbp, Gm37386, Cfap418,
ENSMUSG00000106355, Mir684-2, ENSMUSG00000081490, Trp53inp1, Rad54b, Gm37985, ENSMUSG00000086227, Gm11823, Slc26a7, Ripk2, Parail, Cngb3, Coq3, Faxc, Fbxl4, Gm11909, Gm11915, Map3k7, Bach2os, Pm20d2, ENSMUSG00000083887, Akirin2, Smim8, Lingo2, Gm12391,
ENSMUSG00000056412, Gm26084, Ubap1, Dnajb5, Or13c7b, ENSMUSG00000102880, Polr1e, Frmpd1, Dcaf10, ENSMUSG00000093185, Stra6l, Tmod1, Gm12423, Gm12442, Rnf20, Nipsnap3b, Zfp462, Gm12510, Ctnnal1, Mir32, Gm22300, Ptpn3, Zkscan16, Dnajc25, Snx30,
Mup6, Zfp37, Fkbp15, Wdr31, Bspry, Alad, Rgs3, Akna, ENSMUSG00000088367, Megf9, ENSMUSG00000085482, Nfib, Plin2, Slc24a2, Gm12631, Focad, Ifna4, Zfp352, Mir6402, Gm12655, Tek, ENSMUSG00000084624, Junos, Cyp2j13, Cyp2j9,
Tm2d1, Patj, ENSMUSG00000076294, Gm12846, Gm12685, Gm12686, Foxd3, ENSMUSG00000086096, Pgm1, Gm12702, Ube2uos, Gm12785, C8a, Gm12746, Gm12899, Lrp8os2, Czib, Gpx7, Gm17354, Zfyve9, 4930522H14Rik, Elavl4, ENSMUSG00000085323, Foxd2, Foxd2os,
Cyp4a29-ps1, Atpaf1, Gm29434, Tspan1, P3r3urf, Gm49337, Nasp, Tesk2, ENSMUSG00000086417, ENSMUSG00000086890, Gm22335, ENSMUSG00000070834, Gm26330, ENSMUSG00000095209, Eri3, Ccdc24, Atp6v0b, Ipo13, Hyi, Or13p4, Gm12868, Zfp691, Cldn19, Hivep3, Scmh1,
Gm8439, Nfyc, Smap2, Zmpste24, Mycl, ENSMUSG00000089588, Macf1, ENSMUSG00000054304, Utp11, Gm12915, Yrdc, 1110065P20Rik, Meaf6, Gm12932, Tekt2, 5730409E04Rik, Gm12933, Zmym1, Gm22221, Csmd2, Bsdc1, Kpna6, Tmem39b, Ldc1, ENSMUSG00000080597,
ENSMUSG00000096350, Gm12981, Smpdl3b, Rpa2, Fgr, ENSMUSG00000089298, Cd164l2, Sfn, Rps6ka1, Dhdds, Gm13131, Zfp593os, Fam110d, Pafah2, Paqr7, Mir6403, Gale, Id3, Gm27022, Gm37583, 1700037C06Rik, Gm13001, Cdc42, Cela3a, Ece1,
Eif4g3, Htr6, ENSMUSG00000110296, Mir7020, Klhdc7a, Mir2139, Arhgef10l, ENSMUSG00000095878, Rcc2, Necap2, ENSMUSG00000097620, ENSMUSG00000103366, Dnajc16, Gm13052, Gm21411, Mad2l2, Fbxo6, Espn, Hes2, ENSMUSG00000081544, Trp73os, ENSMUSG00000097871, Tnfrsf14, ENSMUSG00000082429, Mib2,
Ssu72, Tnfrsf4, 9430015G10Rik, ENSMUSG00000106658, Fam133b, Gm43017, ENSMUSG00000065044, Gm43112, ENSMUSG00000105864, Gtpbp10, Cfap69, Steap1, Crot, ENSMUSG00000099209, Gm15611, Tmem243, Gm43490, Sema3c, Cd36, Rsbn1l, Gm18830, Napepld, Pmpcb, Srpk2, Hycc1,
Gm18038, Abcb8, Gm43610, Lmbr1, Adgrf3, Dpysl5, Mapre3, ENSMUSG00000106229, Khk, Mpv17, Zfp513, Ift172, Gm43660, Gm10463, Gm43313, Depdc5, Gm43850, Ctbp1, Fam53a, Sh3bp2, Rgs12, Jakmip1, Gm1043, Gm20052, Stx18,
ENSMUSG00000106851, Gm43023, Fbxl5, Gm43182, Bst1, Cd38, Gm43509, Gm43686, Sel1l3, Tbc1d1, ENSMUSG00000083435, Fam114a1, Rfc1, N4bp2, ENSMUSG00000106978, Slc30a9, Gm42737, Atp8a1, Gm5108, Gm43815, ENSMUSG00000106136, Dcun1d4, Gm42800, Kit, Nmu,
Gm42666, Cep135, Hopx, Cenpc1, Tmprss11a, ENSMUSG00000096303, Odam, Rufy3, Dck, Cox18, Ankrd17, Ereg, Gm19610, Btc, Rchy1, Thap6, ENSMUSG00000088102, G3bp2, Mrpl1, Gm42605, Prdm8, ENSMUSG00000089809, ENSMUSG00000087611, Gm17978, ENSMUSG00000106586,
Mapk10, Spp1, Gm42793, Gbp9, Gm32736, Gm43421, Zfp644, Gm28039, Pigg, Gm43081, Gm15788, Ulk1, Gm15988, Gm26953, ENSMUSG00000098395, Lhfpl7, Sgsm1, Gm43353, Mir7229, ENSMUSG00000065320, Acacb, Gltp, Sirt4, Pxn, Rplp0,
Srrm4os, Srrm4, ENSMUSG00000086047, Suds3, Taok3, Gm43275, Gm7538, ENSMUSG00000086847, ENSMUSG00000107063, Slc8b1, Rasal1, Gm15749, Oas1g, Oas1d, Trafd1, Gm42020, Tmem116, Acad12, P2rx7, P2rx4, Anapc5, Gm44574, Gm43413, Gm15857, Gm42907,
Gm15751, Kmt5a, Scarb1, Gm43756, ENSMUSG00000098350, Sfswap, ENSMUSG00000104873, Mmp17, Zfp11, Nupr2, Gm42986, Rabgef1, Tmem248, Gm43481, Gm43480, Gm42885, Clip2, Wbscr25, Gm43372, Vps37d, Mlxipl, Tbl2, Rhbdd2, Gm16061, Rasa4,
ENSMUSG00000088188, Polr2j, 4933404O12Rik, Fis1, Plod3, Znhit1, Trim56, Mir8116, Epo, Mospd3, ENSMUSG00000105408, ENSMUSG00000029720, Fbxo24, Lrch4, Agfg2, Cops6, Mir106b, Mir93, ENSMUSG00000089783, Gm43645, Chlsn, Ints1, Psmg3, Mad1l1, Snx8,
Eif3b, Lfng, Gm43703, Ttyh3, ENSMUSG00000090981, Gm42501, Grid2ip, Daglb, Usp42, Ankrd61, ENSMUSG00000091351, Ccz1, ENSMUSG00000093856, Arpc1b, Zkscan14, Gm27033, Mtus2, 2210417A02Rik, Gm43332, Gm43450, ENSMUSG00000106738, Brca2, Gm43690, ENSMUSG00000054622, Gm42906,
Rfc3, Gm42642, Bet1, Peg10, Gm44121, C1galt1, Vwde, Gm26738, Fezf1, Iqub, Gm42856, Spam1, Gm43029, Ahcyl2, Smkr-ps, Mir182, Klhdc10, 1700012C14Rik, Mir29b-1, Gm27019, Lncpint, Cald1, Nup205, Stmp1, Trim24,
Tmem213, Zc3hav1, Mir7670, Luc7l2, 4930599N23Rik, Mkrn1, Gm10244, Braf, Prss1l, Prss2, Ephb6, Tmem139, Epha1, Gm44470, Or2r11, Or2f1b, Or2a7, Or2a51, Zfp786, Zfp783, Gimap8, Gimap5, Gm7932, Fam221a, Gm8038,
Skap2, Gm44077, Hoxa1, Hotairm1, ENSMUSG00000098537, ENSMUSG00000098749, Hoxa5, ENSMUSG00000102373, Gm43967, Chn2, Lsm5, Herc6, Pyurf, Gm44016, Gprin3, ENSMUSG00000047905, Il12rb2, Igkv2-137, Igkv4-51, Igkv8-28, Igkv8-27, ENSMUSG00000079230, Eif2ak3, ENSMUSG00000108496, Mrpl35,
9130221F21Rik, 4933431G14Rik, Usp39, Retsat, Elmod3, Gm45053, Suclg1, Gm44475, Lrrtm4, Hk2, Dqx1, Mogs, Rtkn, ENSMUSG00000108780, Paip2b, Gm33024, Sfxn5, Alms1, 1600020E01Rik, Anxa4, Aak1, 2610306M01Rik, Isy1, Hmces, Gm26636,
H1f10, Gm5577, ENSMUSG00000106591, Ruvbl1, Kbtbd12, 4930512J16Rik, Gm44207, Gm43903, ENSMUSG00000107397, Tmem43, Chchd4, Grip2, Lrig1, ENSMUSG00000093999, Suclg2, Tafa4, Tmf1, Foxp1, Gm9871, Gm44441, Cntn4, Sumf1, Itpr1, Arl8b, Srgap3,
Gm44081, Brpf1, Gm43935, Tada3, Arpc4, Prrt3, Mkrn2, Gm44157, Rho, ENSMUSG00000092625, Washc2, 9530062K07Rik, Ankrd26, Cacna2d4, Lrtm2, Wnt5b, Gm24592, Mical3, Usp18, Apobec1, Nanog, Gm5112, C1ra, C1rb, Cops7a,
Ltbr, Kcna5, Dyrk4, Gm42738, ENSMUSG00000056771, Clec12a, Gm43914, Gm44990, Smim10l1, Bcl2l14, Dusp16, Gpr19, Lockd, Gm22881, Gm34391, ENSMUSG00000107850, H2aj, ENSMUSG00000105415, Mgst1, Lmo3, Kcnj8, St8sia1, Sox5os2, Med21, Stk38l,
Ergic2, 4732416N19Rik, ENSMUSG00000063171, Mir295, Mir294, Mir291b, Mir293, Mir292, Mir292b, Gm44921, Tfpt, Prpf31, Cdc42ep5, ENSMUSG00000092953, ENSMUSG00000109495, Zfp444, Smim17, Gm44584, ENSMUSG00000110243, Gm19201, Vmn1r-ps67, ENSMUSG00000109724, Zfp128, Gm29638, Zbtb45,
Trim28, ENSMUSG00000088361, Cabp5, Napa, Gm45508, Strn4, Dact3, 9330104G04Rik, Gm25815, ENSMUSG00000108807, Ceacam23, Mill2, Ccdc61, Mir3100, Meiosin, Fbxo46, Gipr, Ppm1n, ENSMUSG00000108854, Clptm1, Apoe, Bcam, Gm26600, Nlrp9b, Smg9,
Irgq, Gm53033, Ethe1, Zfp575, Lypd3, Erfl, Rabac1, Gsk3a, Cic, Prr19, Dmac2, Snrpa, Actmap, Gm44641, Numbl, ENSMUSG00000084974, ENSMUSG00000087371, Pld3, Akt2, ENSMUSG00000108592, Zfp607a, Gm55488, Fbl, ENSMUSG00000109015, Dyrk1b,
Gm44702, Gm44699, Kcnk6, Gm44632, Sipa1l3, Gm44954, Zfp84, Nfkbid, ENSMUSG00000109467, Kirrel2, ENSMUSG00000109509, Proser3, Mir9769, Zbtb32, Upk1a, Dmkn, Cd22, Fxyd3, Hpn, Pdcd2l, ENSMUSG00000093153, Gm35611, Lrp3, Cep89, Faap24,
ENSMUSG00000100068, Tdrd12, Gm17983, 2610021A01Rik, Mir7051, Ctu1, Gm45126, Gm44779, 1700028J19Rik, 2410002F23Rik, Gm28496, Myh14, Vrk3, Zfp473, Rras, Rcn3, Pih1d1, Aldh16a1, Slc17a7, Tead2, Kcna7, Ruvbl2, Tulp2, Gm45564, Fut1,
Mamstr, Lmtk3, Gm45487, ENSMUSG00000110060, ENSMUSG00000109962, Gtf2h1, Hps5, Tsg101, Spty2d1, Gm32031, Slc6a5, Svip, Gm44508, Gabrb3, Gm27252, Tm2d3, Pgpep1l, Fam169b, ENSMUSG00000086628, ENSMUSG00000108828, 6030442E23Rik, 1700011C11Rik, Mctp2, Gm44553, Chd2,
Gm44734, AU020206, Mrps11, Mrpl46, Det1, ENSMUSG00000108791, Aen, ENSMUSG00000102995, Gm26646, Ngrn, Prc1, Unc45a, Man2a2, Gm45718, Gm18782, Rps17, ENSMUSG00000093107, Mir1839, Adamtsl3, 4933430H16Rik, Gm39043, Gm44530, Cemip, Ctxnd1, Folh1,
Gm44860, Ccdc90b, Pcf11, Gm45200, Ints4, Gm45186, Tsku, Gm15635, Ucp2, Gm44648, Mrpl48, Fam168a, Gm7027, Folr1, Lamtor1, Gm45313, Art5, Pgap2, Or52ab4, Or52ad1, Olfm5, Trim6, Or52n5, Dnhd1, Taf10,
ENSMUSG00000049740, Cyb5r2, Ovch2, Gm19127, Gm23100, Gm45819, Rnf141, Ctr9, Gm45355, Gm45454, Calcb, Gm34225, Sox6, 1110004F10Rik, ENSMUSG00000087621, Rps13, 4732496C06Rik, Arl6ip1, Coq7, Rexo5, Lyrm1, ENSMUSG00000109445, ENSMUSG00000109578, Vwa3a, Gm44661,
Igsf6, Gga2, Zkscan2, Tufm, Ypel3, ENSMUSG00000055323, Aldoa, Gm57854, Ino80e, Hirip3, Tmem219, Gm44735, ENSMUSG00000106521, Gm44729, Sephs2, Zfp747l1, Tmem265, Ctf2, Zfp668, Bckdk, Trim72, ENSMUSG00000087530, Rgs10, ENSMUSG00000093125, Gm45121,
Ate1, Tacc2, Btbd16, ENSMUSG00000050189, Gm44892, 4930483O08Rik, ENSMUSG00000110026, Gm45671, Ptpre, Tcerg1l, Dpysl4, Lrrc27, Stk32c, Gm45328, Gm7380, Fuom, Ifitm5, Ifitm2, Gm45717, Gm45299, Sigirr, Ano9, Irf7, Cdhr5, Tmem80,
Deaf1, Tspan4, Ifitm10, Tnnt3, Igf2, Gm2734, Gm45075, Gm44797, 4833411C07Rik, ENSMUSG00000108847, ENSMUSG00000110245, Gm45592, Mir1968, Grk1, Tmem255b, Gm24698, ENSMUSG00000104767, Gm45770, Defb38, Defb39, Defb11, Gm36879, Nek3, Ido2, Adam9,
Tm2d2, Gm45570, Gm45411, Gm45413, Eif4ebp1, Rnf122, Gsr, ENSMUSG00000097442, Gm45269, ENSMUSG00000080434, Gm34533, Ppp1r3b, Mfhas1, Gm35021, Prag1, Dlc1, B430010I23Rik, Gm16192, Gm37972, Fat1, ENSMUSG00000110409, Snx25, Gm22857, 1700061N14Rik, Tenm3,
Hpgd, ENSMUSG00000110289, Gm45359, Nek1, Sh3rf1, Gm7432, Cbr4, Mir710, Msmo1, Gm45448, Apela, Gm45886, Tktl2, Naf1, Gm15716, Zfp963, Gmip, Yjefn3, Rfxank, Tmem161a, ENSMUSG00000087408, Rex1bd, Gm3336, Rab3a, ENSMUSG00000077563,
Mir7067, Nr2f6, Mrpl34, Tmem221, Nxnl1, Slc27a1, Gm45694, Ap1m1, Nwd1, Tom1, Gm45822, Gm45286, Tmem184c, Slc10a7, Smarca5, Gm18001, Gipc1, Ddx39a, Gm45778, Lyl1, G430095P16Rik, Gadd45gip1, Wdr83, Wdr83os, Lonp2,
ENSMUSG00000098534, ENSMUSG00000109706, Gm45643, Rbl2, Aktip, Crnde, Irx6, Mmp2, Gm45909, Gm30606, Bbs2, Mt2, Herpud1, Gm15890, Dok4, Kifc3, Ndrg4, Gm45895, Nae1, Ca7, Pdp2, E2f4, Elmo3, Ctcf, Nutf2,
Pskh1, ENSMUSG00000054069, Cdh3, Cdh1, Dhodh, Ist1, Zfp821, Ap1g1, Mtss2, ENSMUSG00000118613, Bcar1, Cfdp1, Tmem231, Wwox, Atmin, Bco1, Sdr42e1, Hsd17b2, ENSMUSG00000110494, Usp10, ENSMUSG00000092329, Gse1, ENSMUSG00000097097, Mvd, Trappc2l,
Galns, Mir7079, Cdk10, Fanca, Rab4a, Taf5l, Gm24459, Arv1, Ttc13, Ntpcr, ENSMUSG00000088710, Birc3, Yap1, Gm45494, Gm47001, Ankrd49, Gm23455, Gm22579, Naalad2, Rdh8, Gm24067, Gm23008, Gm50491, Slc44a2, Gm39302,
Mir199a-1, Carm1, Smarca4, Rab3d, Bbs9, Gm48801, Gm48902, Zbtb44, ENSMUSG00000111673, Aplp2, Gm8162, Gm47858, Gm25630, Ei24, Robo4, Siae, Spa17, Tbrg1, Or8b12c, Scn3b, Gm48277, Gm16096, Gm48565, Mir100hg, ENSMUSG00000111726,
4930546K05Rik, Pou2f3, Rpl26-ps6, ENSMUSG00000110808, Gm47345, Usp2, ENSMUSG00000105072, Gm47186, Foxr1, Bcl9l, Gm47205, Arcn1, Gm48135, Sidt2, Pafah1b2, Gm5617, Usp28, Zw10, ENSMUSG00000105991, Gm4894, Ttc12, Gm47543, 2310030G06Rik, Pou2af1, Arhgap20os,
Rdx, Mir130c, 4930550C14Rik, Elmod1, Cib2, Skic8, Crabp1, Ubl7, Ccdc33, Gm16131, Islr2, Rps11-ps1, ENSMUSG00000111169, Gm34424, ENSMUSG00000111232, Coro2b, Gm7653, Smad3, ENSMUSG00000088988, Lctl, Rpl4, Zwilch, Dis3l, ENSMUSG00000095738, ENSMUSG00000095892,
ENSMUSG00000111092, Gm55596, Ppib, Ciao2a, Gm15563, Ca12, Rps27l, Gm22145, C2cd4a, Rora, Gm18745, ENSMUSG00000111043, Gm18821, Gm18014, Gm23057, Rsl24d1, Bcl2l10, Mapk6, Gm37871, Gm27158, ENSMUSG00000099094, Gsta4, Gm26377, ENSMUSG00000091147, Cox7a2,
Sh3bgrl2, Mrap2, Tbx18, 9430037G07Rik, Gm37987, Mir7656, ENSMUSG00000056418, ENSMUSG00000084701, Gm8520, ENSMUSG00000085541, ENSMUSG00000084911, Slc25a36, Mras, 1600029I14Rik, A4gnt, Dzip1l, ENSMUSG00000111258, Gm3081, Msl2, ENSMUSG00000099491, Gm47416, ENSMUSG00000089497, Gm33054, Uba5, Dnajc13,
Cpne4, Mirlet7g, Twf2, Dusp7, Gm23595, Gnat1, ENSMUSG00000102375, Inka1, Cdhr4, Rhoa, Tcta, Gm25456, Klhdc8b, Gm37678, Dalrd3, Wdr6, Ip6k2, Slc26a6, Trex1, Spink8, Gm42432, Dhx30, Setd2, Gm42763, Nradd,
Pth1r, Lrrfip2, Cnot10, ENSMUSG00000111398, ENSMUSG00000080848, ENSMUSG00000066270, Csrnp1, ENSMUSG00000111639, Myrip, Rpl14, ENSMUSG00000110751, ENSMUSG00000110814, Higd1a, ENSMUSG00000111079, Gm47113, Snrk, 2010315B03Rik, Gm26618, Tfe3, ENSMUSG00000083439, 1810030O07Rik, Med14, Gm14634, Efhc2, Usp11,
Dock11, Gm14559, Rpl39, Gm14614, Gm14615, Tex13d, Tenm1, Utp14a, Elf4, Zfp280c, Hprt1, Rtl8c, Zic3, Mamld1, Gabra3, Pdzd4, Hcfc1, Flna, Mpp1, Smim9, ENSMUSG00000088278, Prkx, Dmd, Mageb8-ps, Pdk3,
Eif2s3x, Gspt2, Heph, Hsf3, Ophn1, Gm24061, Nono, Ercc6l, ENSMUSG00000103697, Ftx, ENSMUSG00000099126, Gm23378, Gm14892, Abcb7, Atrx, Magt1, ENSMUSG00000081395, Chmp1b2, Tent5d, Brwd3, Gm14946, ENSMUSG00000084875, Tmem35a, Cenpi, Gla,
Hnrnph2, Tcp11x2, Tceal8, Tceal9, Tmsb15l, Tmsb15b1, Zcchc18, Slc25a53, Tbc1d8b, Nxt2, Fgd1, Gm15138, Ribc1, Smc1a, Kdm5c, Rragb, Kctd12b, Pdha1, ENSMUSG00000080394, Gm23786, Rbbp7, Ctps2, ENSMUSG00000087677, Gm1720, Xkr4,
Lypla1, Gm37988, St18, Gm23274, ENSMUSG00000097797, Gm29520, Mcmdc2, Tcf24, ENSMUSG00000104025, Gm15818, Gm37133, Gm29663, Slco5a1, ENSMUSG00000069620, Prdm14, Tram1, Lactb2, ENSMUSG00000095853, Eya1, Gm37509, Gm7634, 4930444P10Rik, Gm7568, Gm38342, Eloc,
D030040B21Rik, Ly96, Gm45784, Gm28756, Defb44-ps, Gm28064, Mir30a, Gm28822, B3gat2, Lmbrd1, Gm37880, Adgrb3, Gm18776, Gm37067, Mir6896, Arhgef4, Gm37224, Gm37845, Fam168b, Gm8022, Gm37146, Uggt1, Cnnm4, Ankrd23, Actr1b,
Gm37506, ENSMUSG00000103159, Tmem131, Lipt1, Gm16152, Gm38135, Rpl31, Gm23722, Map4k4, Gm37915, ENSMUSG00000101299, ENSMUSG00000060424, Pou3f3, Gm20646, Ecrg4, ENSMUSG00000101395, Gm26352, Lrtm3, Tex30, Dnah7c, Slc39a10, 9330175M20Rik, Myo1b, Stat4, Nemp2,
Gm28777, Ormdl1, Pms1, Gm28778, Osgepl1, Gm24251, Hecw2, Ankrd44, Hspd1, Hspe1, Boll, ENSMUSG00000087022, 1700066M21Rik, 4930558J18Rik, Maip1, Spats2l, Aox2, Ppil3, Nif3l1, Ndufb3, Hycc2, Gm25502, Tmem237, ENSMUSG00000097573, Als2,
Fzd7, Sumo1, ENSMUSG00000077345, Bmpr2, Abi2, Raph1, Gm11599, Nrp2, ENSMUSG00000104991, Eef1b2, Snora41, Gm26457, ENSMUSG00000105060, Zdbf2, ENSMUSG00000092705, Gm13751, Plekhm3, Crygb, D630023F18Rik, Pth2r, Map2, Kansl1l, Gm15826, Fn1, Apol7d,
Gm8885, Gm4319, ENSMUSG00000094655, ENSMUSG00000093956, Gm15843, Rpl37a, Gm38106, D530049I02Rik, Catip, Fev, Cfap65, Gm15181, Gm15180, Mir6352, Epha4, Gm28386, Wdfy1, ENSMUSG00000104497, Gm37932, Mir6344, Gm36999, Gm28942, Agfg1, ENSMUSG00000093782, Gm47959,
Slc19a3, ENSMUSG00000084443, ENSMUSG00000092932, Htr2b, Gm21972, ENSMUSG00000087538, B3gnt7, ENSMUSG00000091806, ENSMUSG00000084468, Gm37447, Efhd1, Kcnj13, Dgkd, Ugt1a9, Ugt1a5, Hjurp, Gm38130, Sh3bp4, Gm38312, ENSMUSG00000088371, Agap1, Ackr3, Rab17, Rbm44, Scly,
Ift54, Gm29100, ENSMUSG00000100781, Dusp28, Gpr35, Sned1, Farp2, Ing5, D2hgdh, 4930598F16Rik, B230216N24Rik, Gm29461, Gm7967, Gm18700, Cdh20, ENSMUSG00000099669, Gm37779, Kdsr, Serpinb8, ENSMUSG00000096241, Gm28282, Cdh19, Gm24030, Gm28867, Gm28882,
Mir6346, Gli2, ENSMUSG00000101179, Inhbb, Gm29454, 3830432H09Rik, Gm37219, ENSMUSG00000090277, ENSMUSG00000101224, Gm17973, Tmem37, ENSMUSG00000101275, Lypd1, Gm37936, Mcm6, Gm37163, AA986860, Gm37084, ENSMUSG00000102055, ENSMUSG00000099959, ENSMUSG00000076287, ENSMUSG00000095841, Slc26a9, Gm37676, Gm15849,
Rbbp5, 6030442K20Rik, Tmem81, Cntn2, Gm22609, Gm38308, ENSMUSG00000101102, Snrpe, Atp2b4, ENSMUSG00000096676, Cyb5r1, Gm37677, Arl8a, Elf3, Nav1, Tnni1, Inava, Kif14, Zfp281, Platr23, ENSMUSG00000104360, Gm26979, ENSMUSG00000102277, Mir181b-1, Mir181a-1,
ENSMUSG00000098206, Crb1, Cdc73, Rgs2, Rgs13, Gm23535, Rnf2, ENSMUSG00000100357, Niban1, Edem3, Apobec4, Ncf2, Rgsl1, Gm28286, 4930532M18Rik, Ier5, Lhx4, Gm38038, Axdnd1, Abl2, ENSMUSG00000101905, ENSMUSG00000087632, Cryzl2, Gm37682, ENSMUSG00000103971,
Cop1, Gm37115, Cacybp, 4933417C20Rik, Gm37052, Zbtb37, Gas5, Gm26224, Gm22357, Gm22489, Tex50, Prdx6, Gm7496, Prrc2c, ENSMUSG00000092188, Selp, Gm37732, Gm32569, Tbx19, Gpr161, Gm37864, Rcsd1, Creg1, Gm36972, Gm16565,
Styxl2, Gm4954, Gm37982, Mgst3, Nuf2, Atf6, Cfap126, Nr1i3, Tomm40l, Usp21, Pfdn2, Nit1, Nectin4, Alyref2, ENSMUSG00000094668, Gm9765, Vangl2, Pigm, Dusp23, Apcs, Aim2, Fmn2, Rgs7, Pld5, Gm38101,
Gm36992, Mir350, Gm37106, Gm37706, Catspere2, Cox20, Sccpdh, Gm37070, Cdc42bpa, Psen2, Gm31728, Parp1, H3f3aos, Gm24836, ENSMUSG00000085563, Ephx1, Gm37431, ENSMUSG00000102276, Gm5533, ENSMUSG00000102234, Capn8, Mark1, ENSMUSG00000103478, ENSMUSG00000103942, Gm34882,
Bpnt1, 9630028B13Rik, Slc30a10, Gm2061, Gm3809, Gm38155, Gm37896, Cenpf, Smyd2, Gm23153, ENSMUSG00000106474, Tatdn3, Nsl1, Nenf, Gm26203, 1700034H15Rik, Gm10516, Gm37055, Utp25, Irf6, Mir205hg, Cd34, Gm37334, Gm37887, ENSMUSG00000093823,
Gm8155, Zbtb2, Rmnd1, Dcph1, Gm21321, Lrp11, Lats1, Epm2a, B230208H11Rik, Phactr2, Adat2, Pex3, Gm48844, ENSMUSG00000019865, B230364G03Rik, Gm47760, Gm33056, Gm48563, Ifngr1, Pex7, ENSMUSG00000111006, Gm48385, Gm5420, ENSMUSG00000097107, Gm47843,
Taar2, Taar5, Gm53002, Gm40614, Moxd1, Enpp3, ENSMUSG00000111970, Akap7, Gm9767, Tmem200a, ENSMUSG00000112610, Rspo3, Hint3, ENSMUSG00000084649, Nkain2, Sult3a2, Rsph4a, Gm22554, Gm48486, Fyn, Rpf2, Amd1, Mical1, Smpd2, Ppil6,
Sesn1, Snx3, Sec63, Bend3, Rtn4ip1, ENSMUSG00000091358, Gm18669, Prdm1, Gm48065, Gm47389, ENSMUSG00000110898, Gm48125, Gm48130, Gm5040, Fam162b, 4933411G06Rik, ENSMUSG00000112270, Gm20597, Mcm9, Gm47970, Serinc1, BB019430, Mcu, ENSMUSG00000071280, Ddit4,
Chst3, Vsir, Gm48086, Aifm2, Supv3l1, 4930507D05Rik, Vps26a, Ddx50, Tet1, Dna2, ENSMUSG00000112411, Gm47900, Nrbf2, Gm49454, Rtkn2, Cabcoco1, Gm33035, Gm48021, Tfam, Pcdh15, Gnaz, Bcr, Upb1, Lrrc75b, Cabin1

Transcription factor: Otx2 (orthodenticle homeobox 2)
